# GO0035050 embryonic heart tube development

Organism: Rattus norvegicus
Source: miEAA, miRWalk GO mature

microRNAs (1):
rno-miR-1-3p
